Organism: Macaca mulatta
Source: Gene Ontology annotations
Aspect: cellular component
Evidence codes: IEA electronic annotation

Genes annotated directly (5):
- XRCC5 (X-ray repair cross complementing 5): part of, IEA
- XRCC6 (X-ray repair cross complementing 6): part of, IEA
- UVRAG (UV radiation resistance associated): colocalizes with, IEA
- PRKDC: part of, IEA
- ZBTB7A (zinc finger and BTB domain containing 7A): colocalizes with, IEA

GO term: DNA-dependent protein kinase complex
A protein complex that is involved in the repair of DNA double-strand breaks and, in mammals, V(D)J recombination events. It consists of the DNA-dependent protein kinase catalytic subunit (DNA-PKcs) and the DNA end-binding heterodimer Ku.
Identifier: GO:0070418
Synonyms: DNA-PK complex; DNA-PK-Ku antigen complex
Parent terms: is a nuclear protein-containing complex; is a serine/threonine protein kinase complex
